response to X-ray (GO:0010165)
Rattus norvegicus, miEAA, GO Annotations indirect mature

microRNAs (10):
- rno-miR-34a-5p
- rno-miR-30a-5p
- rno-miR-26b-5p
- rno-miR-16-5p
- rno-miR-322-5p
- rno-miR-206-3p
- rno-miR-30b-5p
- rno-miR-433-3p
- rno-miR-181a-5p
- rno-miR-30c-5p
